Akt1/AKT1
Homo sapiens, PTMsigDB

Category: kinase substrate sites curated by PhosphoSitePlus

Substrates and sites (251):
- TWIST1: T121; S42; S123
- FBXW7: S227
- TBC1D1: T596
- SH3BP4: S246
- PCK1: S90
- NUCLEOLIN: T641; T707
- BCL3: S41
- MAZ: T385
- RPL13: S106
- USP4: S445
- SIRT6: S338
- PKM (pyruvate kinase M1/2): S222; S97; S37; S202
- VCP (valosin containing protein): S352; S746; S748
- DNMT1: S143
- METTL1: S27
- NPM1: S48
- ACOT4: S392
- SRSF3: S128; S130; S122; S138; S140
- KRT19 (keratin 19): S35
- PHF20: S265; S291
- SLC9A1: S703; S648; S796
- RPS3: T70
- NQO1: T128; S40
- RICTOR: T1135
- CBX3: T89; T55
- ATG4B: S34
- EDC3: S161
- PFKFB3: S461
- CREB1 (cAMP responsive element binding protein 1): S119
- RARG: S371
- ADAR: T1033
- CABLES1: T415; T309
- SSH1: T826
- SKI (SKI proto-oncogene): T458
- FBXO31: S33
- PIKFYVE: S318; S307
- NCOR1: S1450
- PYGO2: S48
- RPS3A (ribosomal protein S3A): T10; S112; T88
- NR3C1: S134
- CELF1: S28
- H2BC11 (H2B clustered histone 11): S36
- MAPKAP1 (MAPK associated protein 1): T86
- MAP3K11: S674; T477
- INVS: T866; T864; S865
- RPS6: S236
- H2BC18: S36
- PLD2: T175
- BRCA1 (BRCA1 DNA repair associated): S694; T509
- EYA1: S299
- RALGAPA2: T715; S486
- SYTL1: S241
- BAX: S184
- NHEJ1: T181
- BTK: S51; T495
- PDK1: T346
- UBE2S (ubiquitin conjugating enzyme E2 S): T152
- LMNA: S404; S301
- ARFIP2: S260
- CSNK2A1: T13
- TFEB: S467
- PLCG1: S1248
- LTB4R2: T324
- LARP6: S451
- CTNNB1: S552
- ZYX (zyxin): S142
- TIFA: T9
- TBC1D4 (TBC1 domain family member 4): S318; S570; S751; S341; T642; T568; S588; S666
- Q12809_VAR_014388: T897
- MDM2: S186; S188; S166
- TAL1: T90
- KAT6A: T369
- NIBAN1: S602
- DLC1: S766; S735; S1004
- MAP3K5: S83
- PACS2: S437
- MASTL: T299
- ITCH: S257
- PTK2: S695; T700
- ACLY: S455; T447; S451
- NR4A1: S351
- BCL10: S231; S218
- NSD2: S172
- TKT (transketolase): T382; S387
- RAC1: S71
- CDKN1C: T310; S282
- SP1: S42; S698; T679
- FOXO1: S256; T24; S319
- USP14: S432
- GATA1: S310
- PPAT: T397
- PIK3R6: T607
- ARHGAP19: S422
- PFKFB2: S466; S483
- SRPK2: T492
- H2BC3: S36
- HTRA2: S212
- HTT: S419
- FLNC (filamin C): S2233
- MAP3K8: S400
- ZRANB1: S78; T117
- ACAP1: S554
- RBM8A: S168
- COPS6: S60
- TBC1D7: S124
- TOPBP1: S1159
- IRAK1: T100
- BAD: S99
- RPS6KA3: S19
- VIM: S39
- CFLAR: S273
- GJA1: S373
- FAF1: S582
- ADRB2 (adrenoceptor beta 2): S346
- MXD1: S145
- YBX1: S102; S209
- HK2: T473
- XIAP: S87
- EPHA2: S897
- RUNX2: S196; T198; T200; S28
- CYCS: Y47
- EGFR: S229
- BABAM1: S29
- SSB: T389
- SKP2: S72
- HNRNPA1 (heterogeneous nuclear ribonucleoprotein A1): S199
- IWS1: T721; S720
- PEA15: S116
- CARD11: S652; S558; S644
- EP300: S1834
- EZH2 (enhancer of zeste 2 polycomb repressive complex 2 subunit): S21
- AURKB: T73
- CCNF: S577; T31
- RANBP3: S126
- CREBBP: T1871
- S1PR1: T236
- RPL7A: T106
- RGCC (regulator of cell cycle): S45
- FOXO3: T32; S253
- P0DMV8: S631
- ARHGAP22: S16
- WEE1: S642
- TERT: S824; S227
- CLK2: S34; T127
- CHUK: T23
- KDM5A (lysine demethylase 5A): S1255; S287; T285; T1225; S225
- NGEF: S18; S16
- PTPN1: S50
- HES5: S35; S34
- NCF1: S304; S328
- DOCK6: S1194
- NDRG2: T348; S332
- STK3: T384; T117
- MST1R: S1394
- NHERF1: T156
- TENT2: S116; S110
- ZFP36L1: S92; S203
- PDCD4: S67; S457
- RARA: S96
- TMIGD2: S220
- MITF (melanocyte inducing transcription factor): S516
- CASTOR1 (cytosolic arginine sensor for mTORC1 subunit 1): S14
- CDCA7: T163
- WT1: S67
- MVD: S96
- ESR1: S167; S305
- FOXO4: S262; T32; S197
- SLC7A11: S26
- PPP1CA: T320
- HJURP: S486
- SCYL1: T469
- LONP1: S181; S173
- ACIN1: S1180
- AGAP2: S472; S629
- FLNA: S2152
- CCT2: S260
- FLII: S436
- DNM1L: S616
- P68431: T45
- BRAF: S365; S429
- USP35: S613
- HMOX1: S188
- GSK3A: S21
- PHB2: S91; S176
- ATXN1: S775
- CDK2: T39
- BCL2L11: S87
- CYTH2: T276
- KHSRP: S193
- ITGB3: T779
- PRKAA1: S494; S496
- CHEK1: S280
- CBY1: S20
- TP53RK: S250
- PIP5K1C: S555
- PALLD: S1118
- EMSY: S209
- NOS3: S615; S1177
- AR: S215; S792
- HSPB1: S82
- RNF11: T135
- NUAK1: S600
- TERF1: T358; T273
- Q71DI3: T45
- ADARB1: T553
- AKT1: S246; T72
- BECN1: S295; S234
- CDKN1A: S146; T145
- TSC2: S981; T1462; S939
- WNK1: T60
- ZNF322: S224; T262; T150; T234
- DEPDC5: S1530
- TTC3 (tetratricopeptide repeat domain 3): S378
- TSPYL5: T120
- PARK7: T125
- YWHAZ: S58
- FOXA2 (forkhead box A2): T156
- CDKN1B: T157; T198; S10
- IRS1: S629
- STK4: T183; T120; T387
- NLRP3: S5
- KMT2D: S1331
- SMAD3: T179
- SOX2: T116
- GSK3B: S9
- PCGF2: T334
- MTOR: S2448; T2446
- ILF3: S647
- FOXG1: T279
- FANCA: S1149
- ALYREF: T219; S34
- KRT8: S432
- GAB2: S159
- CCDC88A: S1417
- GATA2: S401
- P35226: S316
- HSF1: S230; T527; S326; T142
- MDM4: S367
- PHB1: T258
- USP10: T674
- AKT1S1: T246
- CASP9: S196
- DIABLO: S67
- YAP1: S127
- VDAC2: S48
- SH3RF1: S304
- CARHSP1: S52
- MAP2K4 (mitogen-activated protein kinase kinase 4): S80
- TARBP2: S283
- TIAM1: S231
- NF2: S315; S518; T230; S10
